Relations of Homo sapiens PCDHGB7 in curated interaction databases, through Pathway Commons

PCDHGB7 interacts with PCDHA9 (BioGRID) [PMID 33961781]; PCDHGA4 (BioGRID) [PMID 33961781]; PCDHGB2 (BioGRID) [PMID 33961781]; VIRMA (BioGRID) [PMID 29507755].